formononetin TTD 00008100
Homo sapiens, Enrichr library DSigDB

Set type: genes related to a drug: targets, kinase assay hits, perturbation signatures and literature links
Resource: http://tanlab.ucdenver.edu/DSigDB/DSigDBv1.0/

Genes (11):
SMN2, ESR1, SLC5A2, NR5A1, SMN1, MAPT, HSD17B10, NFE2L2, NR0B1, AHR, CYP1A2
